Organism: Gallus gallus
Source: Gene Ontology annotations
Aspect: biological process
Evidence codes: IBA biological aspect of ancestor; IEA electronic annotation

Genes annotated directly (2):
- TMEM165 (transmembrane protein 165): involved in, IBA
- ATP2C1 (ATPase secretory pathway Ca2+ transporting 1): involved in, IEA

GO term: Golgi calcium ion homeostasis
Any process involved in the maintenance of an internal steady state of calcium ions within the Golgi apparatus of a cell or between the Golgi and its surroundings.
Identifier: GO:0032468
Synonyms: calcium ion homeostasis in Golgi; Golgi calcium ion concentration regulation; regulation of calcium ion concentration in Golgi; regulation of Golgi calcium ion concentration
Parent terms: is a intracellular calcium ion homeostasis
